PPP4R1L (Homo sapiens): relations recorded in curated interaction databases

PPP4R1L interacts with ALMS1 (BioGRID) [PMID 33961781]; AMBRA1 (BioGRID) [PMID 33961781]; ANAPC5 (BioGRID) [PMID 33961781]; AP1G2 (BioGRID) [PMID 33961781]; ASCC3 (BioGRID) [PMID 33961781]; BBS1 (BioGRID) [PMID 33961781]; BCOR (BioGRID) [PMID 33961781]; BRCA2 (BioGRID) [PMID 33961781]; BRIP1 (BioGRID) [PMID 33961781]; C15orf39 (BioGRID) [PMID 33961781]; C5orf34 (BioGRID) [PMID 33961781]; CNOT10 (BioGRID) [PMID 33961781]; CTC1 (BioGRID) [PMID 33961781]; DDX11 (BioGRID) [PMID 33961781]; DHX35 (BioGRID) [PMID 33961781]; DIP2A (BioGRID) [PMID 33961781]; DMXL1 (BioGRID) [PMID 33961781]; DNA2 (BioGRID) [PMID 33961781]; DUS3L (BioGRID) [PMID 33961781]; EIF2AK4 (BioGRID) [PMID 33961781]; EML5 (BioGRID) [PMID 33961781]; ESPL1 (BioGRID) [PMID 33961781]; FANCA (BioGRID) [PMID 33961781]; FBXO10 (BioGRID) [PMID 33961781]; HAUS5 (BioGRID) [PMID 33961781].
PPP4R1L interacts with HDAC3 (BioGRID) [PMID 33961781]; HELZ (BioGRID) [PMID 33961781]; IFT140 (BioGRID) [PMID 33961781]; IFT56 (BioGRID) [PMID 33961781]; IQCB1 (BioGRID) [PMID 33961781]; IQGAP3 (BioGRID) [PMID 33961781]; KRBA1 (BioGRID) [PMID 33961781]; LRIF1 (BioGRID) [PMID 33961781]; MED12 (BioGRID) [PMID 33961781]; MFN1 (BioGRID) [PMID 33961781]; MFN2 (BioGRID) [PMID 33961781]; MIPEP (BioGRID) [PMID 33961781]; MKS1 (BioGRID) [PMID 33961781]; MOCOS (BioGRID) [PMID 33961781]; MTARC2 (BioGRID) [PMID 33961781]; MTMR1 (BioGRID) [PMID 33961781]; MUL1 (BioGRID) [PMID 33961781]; MYO19 (BioGRID) [PMID 33961781]; MYO9A (BioGRID) [PMID 33961781]; NAT14 (BioGRID) [PMID 33961781]; NCOR1 (BioGRID) [PMID 33961781]; NME7 (BioGRID) [PMID 33961781]; PER1 (BioGRID) [PMID 33961781]; PI4K2B (BioGRID) [PMID 33961781]; PIK3C2A (BioGRID) [PMID 33961781].
PPP4R1L interacts with PIK3R3 (BioGRID) [PMID 33961781]; PLD2 (BioGRID) [PMID 33961781]; PLEKHH1 (BioGRID) [PMID 33961781]; PMS1 (BioGRID) [PMID 33961781]; PRR14L (BioGRID) [PMID 33961781]; RECQL4 (BioGRID) [PMID 33961781]; RIC8B (BioGRID) [PMID 33961781]; RICTOR (BioGRID) [PMID 33961781]; RTEL1 (BioGRID) [PMID 33961781]; SETX (BioGRID) [PMID 33961781]; SHKBP1 (BioGRID) [PMID 33961781]; SHPRH (BioGRID) [PMID 33961781]; SMG8 (BioGRID) [PMID 33961781]; STIL (BioGRID) [PMID 33961781]; TASOR (BioGRID) [PMID 33961781]; TBC1D2B (BioGRID) [PMID 33961781]; TBL1X (BioGRID) [PMID 33961781]; TBL1XR1 (BioGRID) [PMID 33961781]; TEDC1 (BioGRID) [PMID 33961781]; TIGD5 (BioGRID) [PMID 33961781]; TNKS (BioGRID) [PMID 33961781]; TPGS2 (BioGRID) [PMID 33961781]; TRIM65 (BioGRID) [PMID 33961781]; TSC2 (BioGRID) [PMID 33961781]; TTF2 (BioGRID) [PMID 33961781].
PPP4R1L interacts with TUBA1A (BioGRID) [PMID 33961781]; TUBA4A (BioGRID) [PMID 33961781]; TUBA4B (BioGRID) [PMID 33961781]; TYMS (BioGRID) [PMID 33961781]; TYW1 (BioGRID) [PMID 33961781]; USP32 (BioGRID) [PMID 33961781]; USP54 (BioGRID) [PMID 33961781]; WDR35 (BioGRID) [PMID 33961781]; ZNG1C (BioGRID) [PMID 33961781]; ZNHIT6 (BioGRID) [PMID 33961781]; ZYG11A (BioGRID) [PMID 33961781].